# muscle hypertrophy

Organism: Macaca mulatta
Source: Gene Ontology annotations
Aspect: biological process
Evidence codes: IEA electronic annotation

The muscle system process that results in enlargement or overgrowth of all or part of a muscle organ due to an increase in the size of its muscle cells. Physiological hypertrophy is a normal process during development (it stops in cardiac muscle after adolescence) and can also be brought on in response to demand. In athletes cardiac and skeletal muscles undergo hypertrophy stimulated by increasing muscle activity on exercise. Smooth muscle cells in the uterus undergo hypertrophy during pregnancy.

Genes annotated directly (1):
- IGF1 (insulin like growth factor 1): involved in, IEA

Further genes annotated to more specific terms (6):
- CSRP3 (cysteine and glycine rich protein 3)
- CTF1 (cardiotrophin 1)
- HTR2B (5-hydroxytryptamine receptor 2B)
- KLF15 (KLF transcription factor 15)
- MYOC (myocilin)
- TTN (titin)

Identifier: GO:0014896
Parent terms: is a muscle system process
Child terms with annotated genes: muscle hypertrophy in response to stress (1); striated muscle hypertrophy (6)
